Organism: Homo sapiens
Source: GTRD 20.06 (part 1 of 5)
Method: at least one ChIP-seq meta-cluster of the factor in the promoter, -1000 to +100 bp from the transcription start site

Bound genes (12742):
RHOT2, DERL2, SZRD1, LOC124906892, GNS, TRIM63, GTSE1, C1RL-AS1, B4GALT5, SLC11A2, REPIN1, EXOC7, ENSG00000258881, DDX60, GLUD1, NFIA, ZBTB6, BDNF, IRAK1BP1, WDR35-DT, SMAP2, SCO1, U2AF1L4, NCAM2, SKIC3,
AC239803.1, ENSG00000278922, AL161668.1, RAB11B, CCR10, RELT, LINC02764, ENSG00000249069, AL121944.1, APMAP, LOC124902108, LOC101926907, EXOSC8, ZDHHC11, ENSG00000272086, GTF2H2C, RNF19A, PCSK2, SPAST, PDRG1, ZNF674, NSL1, LOXL2, RNU6-936P, LSM5,
ENSG00000254483, TRIM36, NDUFV2, PKP2, NAGK, AC016257.1, KIF2A, CNN3, AC017083.1, TTC7A, TTC32, SEMA7A, SLC71A2, SVIL-AS1, XRN1, NDUFA5, ZC3H12C, LAMA4, AL022329.2, RMP64, SFR1, PIGG, ENSG00000258981, WBP1, CMTM3,
LOC100420214, DPF2, PURA, FLYWCH1, TAS1R1, FUBP1, CTNNA1, ENSG00000255966, CCDC25, ZHX1-C8orf76, RIC8A, EGR4, RPL22, LCA5L, PTPDC1, ZNF540, PABPC4, CFAP95-DT, SCIRT, ENSG00000282870, EFCAB6-DT, GLE1, LMAN2, IRF9, HLCS,
ENSG00000228327, GHET1, PSG8, RNU6-790P, MAN2B2, ENSG00000227946, LOC124900555, PPP1R9A-AS1, ENSG00000272647, MIR4795, ETNK1-DT, ENSG00000224431, ZC3H6, SOS2, COMMD9, FAM219A, ABHD10, MIB2, TMCO1, CPLANE1, NME2, C19orf53, COMMD3-BMI1, AGO3, ENSG00000268266,
TPR, CMTR1, C11orf71, TRMT61B, HINFP, FAM117B, TMEM123, MEMO1P4, PRO1804, RANBP3-DT, EDN2, AAK1, AL139384.2, FCF1, IL4I1, MED24, AL136172.1, AC021506.1, KIAA1143, CHKB-DT, PSMA3, CCNT2, ZNF283, ZDHHC2, AMN1-AS1,
ENSG00000244560, PPP2R3B, DMD, DPM3, ZNF449, POLR3K, COASY, YLPM1, SFI1, ENSG00000254678, FBXO5, CRYM, P2RX6, GBP5, Z82244.1, AKR1D1, MATCAP1, NSUN5, CEP350, CAMK2B, NIF3L1, MT-ATP8, RNY3P11, CHMP4B, SPP1,
MIR4477B, ZNF813, XRRA1, CSNK1E, TMEM121, SMC5, ENSG00000233058, PSMB1, TAF13, SEPHS1, ETAA1, CDC42SE1, STXBP5-AS1, SCYL3, CXCR4, INF2, AC016738.1, MPLKIP, ASL, NOP56, CDRT4, ENSG00000243402, HIGD2A, SS18L1, ZBTB18,
LRRFIP2, TAMM41, VAMP1, BBS2, MAP3K7, MIR6074, SSPN-AS1, ARTN, CACYBP, ENSG00000259905, MYO1A, AC078852.2, AC123595.2, BRIX1, MAGI1, NKAIN1, SP9, RNF4, ENSG00000267676, ZBED6, ENSA, AC010735.2, PSMA1, CCDC169, ENSG00000233672,
NR2F1-AS1, PDSS1, AC034102.6, ENSG00000239985, FBXL18, AHCYL1, WWC1, LOC124904546, ZBED8, PGM5P2, TMPO, MESD, GOLGA5, ENSG00000260101, SOX11, AC007250.1, AC005342.1, SPRED2, KIF9, DLX4, AC026124.2, ANKRD42, FKBP3, EIF4B, PSMB10,
CCDC169-SOHLH2, CSGALNACT2-DT, CKLF-CMTM1, SNTB2, ENSG00000269118, RTCA, MYO7B, FLT3LG, XKR9, MRPL39, DEPTOR, SCHIP1, ANK3, STN1, FAU, ENSG00000273432, NR3C1, BRF2, ENSG00000265257, ARFGEF2, LOC124901525, CHODL, EDEM3, S100A3, DLAT,
ZNF620, ZC3H8, LINC01356, TMED5, ENSG00000228430, WASHC3, MAPKAPK5-AS1, ENSG00000256514, RABL2A, CEP112, SNX5, ENSG00000264575, ZMIZ2, EIF2B1, DHCR24, MBD2, ARPC5, NDUFA11, ENSG00000223559, DDX19A, CHCHD2P1, SPIN1, LOC124904522, EHBP1, TMEM67,
ENSG00000272523, ENSG00000226435, MRPS12, ALDH18A1, CTSZ, GARS1, ADAM9, FRMPD1, CAMLG, AC104985.1, LINC03013, CEBPG, CISD2, FDXACB1, PSMD8, CSE1L-DT, C1GALT1, NUBP1, PDXP, ENSG00000237301, ZNF780B, ENSG00000283659, CFAP20, SLC25A12, ARPC3,
AP000769.2, NDUFS6P1, LINC03062, NMRAL1, AC124944.1, HM13, AL356859.1, ZNF629, RAB3IP-DT, RTL10, PUF60, MGAT4A, KLHL20, SCART1, CTNND1, LINC00327, AP001189.5, ACKR2, H2AC17, FANCF, ENSG00000228477, AC004233.1, IGLV5-45, RNF170, ENSG00000279513,
CYP2R1, AC104457.2, REPS1, KCNAB2, TPRA1, DBF4, ENSG00000227163, PIEZO2, ARFGEF1, ELMOD2, MSR1, VWA5B2, NDUFC2, GLB1L3, ENSG00000145075, DSCC1, ZYX, RAB1A, MT-TR, AL391497.1, SLC29A1, AL162151.1, MPDU1, HYAL2, KDM1B,
FKBP1A, TSLIG3B, LINC02709, ENSG00000264538, SMARCAD1, FRRS1, CBLL1, HES6, R3HDM2-DT, PIH1D1, KARS1, CDH24, WARS2-AS1, HSPE1, MAGEL2, ETFA, MRTFB, POLR1C, LLPH, CCNDBP1, ANKRD44, KRTAP2-4, CDKN1A, CYBRD1, ACVR1C,
RNU4-15P, ENSG00000270136, NAV3, UBR1, BCRP3, LINC02403, SEMA3C, ENSG00000236703, TEX38, ENSG00000225742, ZBBX, AC079336.4, MRI1, AP2A1, PDE4DIPP6, UBL4A, LINC03146, SMC3, TMED4, NDUFA8, IKBKB, HOXC5, AC009292.2, ATP8B2, COP1,
LOC101927661, AF111167.1, ZNF410, VAV3-AS1, LINC01443, AC002310.2, LYSMD4, MGLL, COQ4, EFNA1, ST20-MTHFS, RFFL, LURAP1L, ENSG00000280367, NEMP2, AC015967.1, RHBDD3, RAPGEF1, HCG25, FSTL3, SYT12, MAST4, CCNQ, SNORD43, IFT52,
ZNF765, COX10-DT, SEC14L1, LOC107986837, VPS50, AC092620.2, ZSWIM1, ENSG00000259827, EAF2, AL162724.1, TMOD1, LMNB1, TLN2, SPRED1, CTSL, WDFY1, NR6A1, AP4M1, ENSG00000262660, SYNGR1, GREB1L, CWF19L2, EIF2S2, ENSG00000130703, ROBO3,
MINDY3, RABL6, NDUFV3, SYNGR4, TSPAN12, ERICH1, WLS, ENSG00000241526, ARAP2-AS1, ZNF112, AL080284.1, JTB, ZNF766, AC092720.1, ENSG00000259380, RAE1, NEU3, SMIM12, UBE2Q1, ZNF546, VSIR, TCF3, SGTB, MIR4458HG, SDHA,
NOC4L, SRD5A3-AS1, ZNF33B, ZNF81, MCPH1-DT, PANK3, MILIP, USP40, CBX3P2, LRRC27, SPART-AS1, CHCT1, TMEM260, ZNF891, WIPI2, EXTL3-AS1, ETFRF1, TSLIG1, ENSG00000202360, MANBA, ANXA2R, PMS2CL, TBL2, AC010761.6, ANKRD46,
CEP78, Z82214.1, ENSG00000258754, ENSG00000227706, TTL, MRPL35, RPS17, MORF4L1, RN7SL186P, BCAS2, TALDO1, CHCHD3, PLEKHD1, MYO1D, NDUFS4, SLC24A1, LDAH, DNAJC7, INPP5B, ENSG00000278083, IRGM, ENSG00000266929, AL050403.2, AC091271.1, VRK3,
THAP9-AS1, FGF18, ARMCX1, SRSF1, TMEM161B-DT, SCP2, PDCD11, RERGL, ENSG00000231369, POLD2, VGLL3, LMOD3, COPZ1, SEMA6A, RNF24, H3-3B, GTF3C6, DDIAS, EPN2, MTX3, ENSG00000206120, PNMA8A, ZNF19, ENSG00000257433, SCLT1,
MIR1206, SMG1P1, CIB4, GRIP1, HARS2, PRPF38A, ENSG00000239445, RNU5B-1, TIMM44, SLC4A5, MRS2, PSPH, ENSG00000280326, MAP4, JAKMIP2, AC067960.1, USP34, ANO3, MRPL49, ENSG00000217643, MORN1, ENSG00000237552, MT-ND3, PLAUR, ARF3,
CACNA2D4, CA13, CHSY3, LOC105370532, MDC1, MAF1, TLE1-DT, AP4E1, NPAP1P4, TTC9C, FCHO1, ENSG00000227775, ZHX3, ENSG00000238324, ELOVL6, ENSG00000256825, BTG1, TMEM100, GHRLOS, AGAP3, SMG1P3, SCARB2, DPM1, RPA3, DNAJC9-AS1,
PAG1, CHD1L, ASXL3, ENSG00000223813, AL512488.1, COA5, C19orf47, TSKU-AS1, VEGFA, ASGR1, ATP1B1, OGA, ARHGAP11B-DT, TRCR1, FAM228B, MIR130AHG, PDCL3, ZNF74, GARIN5A, GREP1, DENND3, RAPGEF3, UPP2, CERCAM, HERPUD2,
WDR13, SLC38A9, ENSG00000237499, ZNF654, AC011374.1, AC124276.1, CDKL3, AL137024.1, AC015674.1, RPS15A, ADAMTS3, KCNK12, CCDC71L, RN7SL553P, RBM28, MEIOC, PSMD6, DOC2A, TBXAS1, CNTN5, NAA16, ENSG00000233098, PRUNE2, MIR4665, ARL13B,
SFTA1P, FBXO25, CENPH, PACRGL, STXBP3, MUTYH, COIL, SLC39A9, DDR2, GNAI3, ZNF76, MYO18A, AC100791.3, ENSG00000215067, CHST12, AC083801.2, NFIB-AS1, ATOH8, FTCD, HSD3BP2, METAP2, THTPA, CNKSR2, CPED1, DDX3X,
NRXN2, IPO7, ELP6, KANSL1-AS1, MIR5681A, IL13RA1, LTK, LGALS8, IL5RA, RND3, ICE1, SELENOM, AC027801.1, ENSG00000283186, ENSG00000237021, PDCD4, RGMB-AS1, ENSG00000218586, KCNMA1, PSME4, ATIC, SPRTN, NTAN1, AC093503.1, AC024267.6,
CYB5B, PSMC2, PARVA, ENSG00000267452, PLEKHA8, PPP6R1, UBE2Z, MAPKAP1, EFHD2, SLC25A32, ENSG00000244541, ATF7IP, PPP5C, GAK, LINC01395, ADAMTS9-AS1, GNB1, ATP6V0A1, BLTP2, ENSG00000253720, C11orf52, SCD5, BCL2L1, MT2A, PCSK5,
SLC16A14, IGLV7-46, ITPKB, NEK6, USP7, PPP1R14B, AL049539.1, NAV1, SAG, SIAH2, MAPK1, PICALM, ENSG00000278866, SYT2, FBXL3, LOXL3, SCAMP1-AS1, SEC23A, DCTN5, SNORA44, C6orf120, SIRT1, TUT4, RPL37A, RTN3,
NIPAL1, DIABLO, EIPR1, LOC101929566, AC124067.4, PVALEF, LSM10, SHISA2, PLGRKT, RPL23AP7, SPNS1, AC021491.1, LOC105379327, PANK2, CFAP276, DDX5, NOTCH2NLA, C8G, CDC50B, CMKLR2, COPS5, ENSG00000267858, PSAT1, JMJD1C, SLC35A5,
PWP2, SDHAP4, ENSG00000225806, ACOT2, ENSG00000241690, FBXO34-AS1, YPEL1, RNU6-163P, LINC01089, DHRS12, SNRNP40, SAT2, ENSG00000218757, CRIP1, LOC400622, PLEKHH3, ENSG00000258790, CATSPERD, LOC101927377, ENSG00000213201, RPRM, LOC284798, FTSJ1, UBE3D, TTLL12,
DCTN6-DT, LIX1, CCT6P1, TMOD3, LINC00689, LINC03126, PROS1, SPECC1L, TM6SF1, ZNF318, KIAA1143P2, LDOC1, AGPAT4, PBX3, AL162390.1, RIDA, DUSP16, ENSG00000228323, MOB1A, ANKRD13B, ENSG00000261832, AC020558.2, MRPS14, DPH6, FBXW8,
GNAO1-DT, ZFYVE1, HNRNPUL1, MLH3, VRTN, NKTR, MTMR9, MEGF9, ARPC1A, ADAM28, TWNK, STAP2, TAF4, KYAT3, ARL8B, RALYL, EEFSEC, FUZ, WDR7, GBA1, MOB3A, CENPNP1, TMEM94, FAM20B, ENSG00000197943,
QTRT1, HECTD3, OGFOD2, ACTL6A, RBL1, TMEM97, POLI, QRICH1, MFNG, TCEA2, FCRLA, MALT1, MIR638, DEPP1, RASL11B, ENSG00000259984, ENSG00000267120, FAM76A, ANTXR1, EIF3L, ENSG00000229407, ATP6V0E2, ADAMTS9, ENSG00000272438, BRAF,
BCL2L2-PABPN1, SLC1A4, PLA2G5, ENSG00000266904, ANAPC13, PXT1, CRYL1, HOXD8, NLK, ERI1, ELMO2, SRP14-DT, SEMA3E, RAN, ENSG00000228601, RXYLT1, SNORA57, TEX41, GHRHR, DENND6A-DT, CAMTA2, LOC124907978, ARHGEF39, CHMP2A, ADNP,
AFAP1, EPRS1, RN7SKP168, IRS1, ESS2, CD2BP2, ENSG00000203441, ENSG00000268643, AC016773.1, AC104777.1, ZNF84, LOC101928516, CIBAR1-DT, EML3, LTAP1, ZDHHC18, LMO4, MISP3, TNNT2, PARG, ENSG00000259467, ENSG00000236168, ENSG00000237945, TAMALIN, ELF2,
TRAJ53, MIR609, PDSS2, ACVR2A, RTN4, KMT2C, LINC02901, KCNC1, NDEL1, RIN2, PTPRT-AS1, ZACN, PSMD5, MYL12B, KIFAP3, H4C3, CDK10, AC092436.3, ENSG00000277072, GNB1-DT, ENSG00000230570, ZDHHC14, TMEM160, SLEAR, LRRC58,
ZFP64, LINC00957, RGS20, WARS1, TOMM20, TBCC, RPL24, POLR1G, PDPR2P, AC048341.2, DNAH6, MTSS1, METTL22, ZNF212, ZBTB26, CETN3-AS1, HECW2, ENSG00000228169, HECA, UBR7, LINC01234, ENSG00000279407, SNORA50C, MCEE, FRS2,
BTBD6, PRDX6, MMP23B, ENSG00000228175, ENSG00000213888, ZNF724, FXYD6, AC090791.1, ZNF701, GNB4, ENSG00000234925, AL096828.3, MBNL3, RN7SL418P, SLC25A11, EXOC1, CWF19L1, ENSG00000261242, PRKCSH, SUMO2, SPIRE2, MFSD1, KANSL3, PSIP1, MYH10,
STAU1, ZMIZ1-AS1, FIBCD1, ICE2, GRPEL1, NME1, MGAM2, RBBP4, RNA5SP432, KMT2D, USP15, AL135787.1, FGFR1OP2, TNS2, ENSG00000271714, ATG7, ABCF3, LMX1B-DT, RABGAP1L, RNU6-733P, ENSG00000004866, THUMPD3, AC010632.1, SRRM2-AS1, PPP4C,
ENSG00000235035, GNL2, TMEM69, ZC3H15, ENSG00000258477, ENSG00000270620, FAM174A, ENSG00000251003, ENSG00000203321, SENP8, ENSG00000283580, MIIP, ZNF385D-AS2, EDF1, RCAN3, FUNDC2, EFCAB7, ENSG00000282996, TDP1, SH2B1, DOCK3, TRBV7-3, ATP13A1, UMAD1, ZNF521,
PNPLA8, LRRC59, BSCL2, NSG2, SHARPIN, BCAT2, SLC30A9, MCM5, NMNAT1, ENSG00000260927, TRIM47, SCARA5, TMX4, BCHE, CENPA, ACSM3, CHAC2, LINC03100, CDKN1B, ENSG00000204055, PARVB, SLC25A3P1, CPEB2, ZNF346, KCTD20,
PRMT5-DT, ENSG00000273137, SIDT2, KIF20B, LINC01010, OTULINL, ZSCAN25, CYP2U1-AS1, RAET1K, STX2, FXYD2, ENSG00000224235, PAIP2, LINC01993, AP001025.1, ENSG00000270393, TRIQK, UCHL3, ENSG00000271576, AP005203.1, AL451085.1, ZNF668, ZMYM6, AL138995.1, ZNF334,
DCDC1, ZNRF2, NFIB, UTP20, NFE2L1, GTF2IP12, MIR3661, NPM3, ENSG00000230185, SLC18B1, STX16-NPEPL1, UBR5, NPC1, RABIF, ENSG00000256720, CNPY4, VPS13C, SLC37A2, NCS1, ARID1B, LINC00690, SZT2, RNF146, STKLD1, IFNAR1,
AUTS2, CLCN7, SLC20A1, ZCCHC7, ADK, ATXN3, ZNF670, CFAP418-AS1, DBT, NEO1, ZNF543, ENSG00000266527, ENSG00000268186, CDKL1, HCN3, AMACR, GRM1, ATP6V0D1-DT, ENSG00000257341, AL450313.1, LINC01013, EPHA2, SLA2, IDH2, ZNF266,
PTP4A3, CALU, FAM66B, RALBP1, SLTM, TMEM106C, ENSG00000280155, SAMTOR, AKAP19, ENSG00000278324, C11orf98P3, CPSF4, AC018730.1, LIPA, ENSG00000259784, SAMD13, PLSCR2, AKAP2, SGMS2, CNNM2, B3GALT5-AS1, RAG1, SPATA4, RNFT1-DT, SRGAP2,
CDK5R2, ZNF649-AS1, PALM, RBMS2, ERCC8, PNPLA7, SLC25A5P5, ARHGEF10, LBHD1, ZNF706, ENSG00000272822, ENSG00000279925, AC020611.2, SACK1A, ENSG00000272994, MED15, ENSG00000280987, RAB35-AS1, KRT7, CTTNBP2, CGAS, DEPDC1, GALK2, AC027088.2, MCPH1,
AP003559.1, DNAL1, NOMO1, PSMD13, SLC4A2, KLHL40, ZCCHC9, TASOR2, WARS2, GLCCI1, UTRN, MEGF6, TSLP, MKKS, USF1, ENSG00000272931, AC023511.1, LOC102723971, CCNT1, ENSG00000176124, ZNF653, HOOK3, ENSG00000251537, ARFGEF1-DT, ENSG00000280303,
RN7SL824P, MT-TE, TSNAXIP1, ATF2, WDR73, ENSG00000275945, RPS9, ENSG00000228782, TOMM22, LINC02444, NSUN3, ZNF746, RBM23, RNF215, ZNF529, ATP5MG, UNC80, TBC1D32, OSCP1, TPGS1, RPS4XP16, CYB561D1, HAGHL, RNU6-824P, TERF1,
UTP11, C8orf44, MIR27B, LINC01779, GBA2, MTCO1P40, ZNF280B, ELOA, DYRK1A, SMYD3, BMP4, TBC1D13, ENSG00000111850, RNF44, ZBTB8A, PPP1R13B, MRPL46, ST3GAL5, RPL4P4, PIK3C2B, ENSG00000254860, COPS4, NKAP, RSL24D1, FFAR3,
AC016876.3, AL136141.1, BTF3L4, ENSG00000280254, SLK, RN7SL353P, RPL32, FMR1, HCFC1R1, ENSG00000273167, TMEM250, ATF3, AC099509.2, TYW1, ADAT2, PITX2, AC090527.3, ENSG00000226247, ENSG00000269054, SNHG8, RIOK3, BMP2K-DT, PDK1, NGRN, TRPM7,
VPS33A, TYRO3, CALM3, TP53I3, RN7SL738P, NT5M, ENSG00000278969, USP37, RMDN2, RACGAP1, SNORA74, SP110, BACH2, ARHGAP33, RASA2, PRPF38B, LINC02366, PODXL2, FANCM, PFDN4, RAB3IP, ZNF8-ERVK3-1, ZFAS1, PDS5A, ATP13A4,
BARX2, ZCCHC24, RN7SKP192, AC104123.1, TTC23L-AS1, ENSG00000267188, STRIP1, EEF1B2, JUN, ENSG00000229539, AC011468.5, ENSG00000223791, KATNAL2, LOC107984643, TLCD4, CCDC144CP, RNU6-746P, ERMN, ARL14EPL, TBC1D14, AC242426.2, ENSG00000232022, LOC105372035, PPIG, LYPLAL1,
AC011466.1, JTB-DT, RIPOR3, PSCA, RAB11FIP1, ATP6V1G1, IL16, HDGFL3, GPR17, YBX3, ATP5PO, MIR3162, POLN, TNIP1, ENSG00000282840, AP005329.2, GTF2I, ZNF608, MND1, GXYLT1, JPX, SMAD3-AS1, ENSG00000232736, TRAPPC6B, JAK2,
TGIF2-RAB5IF, DDX59, CTTNBP2NL, LINC01852, ENSG00000229386, BCL6, AC015712.4, KLHDC1, PPT2, ELP5, MXD1, LOC124909496, TBCEL, PHKA2, EVA1A, FAM114A1, CCDC92, HOXC-AS1, BFSP1, LRATD1, CYCS, S100A14, AL008721.2, MVB12A, PRKACB,
CPSF1, ENTPD4, LOC124904580, EFNA5, EMP2, OAZ3, LINC02615, ZNF790, ERBB3, ZNF383, WBP11, SPCS3, SLC25A22, SUCLG2-DT, MT-TS1, FLNB, ALKBH3, ECPAS, UGT8, COX19, PHF13, AP1G2, ZNF639, RHOT1, ENSG00000223508,
ZC3H18, RPSAP31, ENSG00000272741, C8orf58, FAM169A, SIVA1, BRK1, RUSC1, HMSD, SYNRG, RARB, FKBP7, SNORD26, GPRIN3, SUPT5H, MPPED2, ANKRD17-DT, NBPF1, ANKRD19P, AEBP2, LINC00656, ENSG00000217372, HPGD, EHMT1, HJURP,
PIM3, MUC3A, GTF2IRD1P1, AC106028.5, LINC01558, ENSG00000272259, PARP4, ENSG00000250622, VCPIP1, NR2F1, TM7SF3, KIF6, LOC124902076, AC064799.2, ZFYVE28, IZUMO4, TSSK3, ENSG00000273654, SETD9, ACAD9, ENSG00000233609, TMCC2, SLC44A2, LINC02432, UVSSA,
ENSG00000262801, ENSG00000234967, MB21D2, AL354892.1, AKAP1, COQ8B, GSN, ENSG00000277542, BRCA2, TMEM87B, RANBP3, ENSG00000237352, TPRG1, MED29, AMOTL1, ABCA8, CDK8, CLEC4D, TRMT44, NAGA, ENSG00000271002, WRAP53, PLPBP, TRBV8-1, TRMU,
AL031432.3, ADRB1, MRPL37, EPS15, PDE4D, RCN2, CLIP1, CSNK1G2, AL138686.1, WDR90, LYPLAL1-DT, SFRP4, ZNF85, FTCDNL1, ENSG00000254198, STK40, LIFR-AS1, KIRREL3, EID1, ITGA4, SMARCC1, PLS3, ANKHD1, ARRDC3-AS1, NFATC1,
RAB3D, AFF1, ZBED3-AS1, ZNF775-AS1, HMOX1, KMT5A, NFIL3, GTSE1-DT, SIRAL1, ANKRD40, TTC7B-AS1, TNFSF13, USP12, LINC02458, ADRA2A, QRSL1, ASB7, INO80, CYP24A1, AP001437.1, TOMM34, SDC1, CEP76, ENSG00000228015, TDRD3,
MIR148A, MYCNOS, SIGLEC1, CHORDC1, CDKN2AIP, VAMP4, PARD6G, AL390866.1, DLD, SLC4A7, IFI6, ING1, CCDC28A, ENSG00000236352, VPS13A, C5orf34, KMT5C, FCRLB, ENSG00000248702, NBPF11, AC005393.1, PARS2, CKAP4, RNU6-8, PRKAR1B-AS2,
CEP95, ARMC8, TRAF3IP2-AS1, ENSG00000256100, RAB27A, ENSG00000233457, CELF1, ENSG00000258017, PEX12, MIR1289-1, ENSG00000224128, ACBD4, GJB2, LINC00869, USP2, MPHOSPH9, TSNARE1, AP004550.1, CCNF, CCT6A, VPS26A, PHF12, NUBPL, DNAJA2, POU4F1,
INMT-MINDY4, ENSG00000269388, PITPNA, AC025766.1, TRAM1, IST1, PRDM15, PTRHD1, MSL3, DYRK3, ZNF491, FBXO27, RARS2, ENSG00000266050, CUL3, LSM1, ENSG00000266441, SNORA73A, ENSG00000270992, MTHFD2L, ENSG00000219532, SDHAF1, ZC3H10, ZNF793, ENSG00000248503,
ENSG00000274874, PHF5A, GALNT11, ATP6V0D1, RPL7A, RPS6KA2-IT1, RUNDC1, ENSG00000228144, AKAP3, LMAN2L, LINC01794, AKR1A1, NUS1, ASH1L, CLDN12, MRPL43, UBE2J2, ZBTB38, TGS1, SDF4, AC008957.3, PON2, DEDD, ENSG00000267322, FAM174B,
VN1R96P, YAP1-DT, ENSG00000251445, SUMF2, ANAPC15, SCAMP3, LINC01132, UBXN2A, NYAP2, ENSG00000223976, PARM1, MTNAP1, SUCO, GSTM4, CSF2RA, VEZT, ZNF875, ENSG00000233858, SRBD1, KCNIP4, MACROD2-IT1, AC134682.1, FERRY3, ENSG00000255139, AL139099.4,
TFPI, SDAD1-AS1, ENSG00000279164, LOC124904917, ENSG00000256966, AL049541.1, POLG2, RCC2, PEAK3, LTB4R, SNX21, ETFDH, SLC35G2, FYN, ARVCF, KCNC2, ZNF397, MLST8, AL133481.3, MIR5695, FOSL2, ORC1, PLEKHB1, TOMM5, TFB2M,
PPARD, ENSG00000262879, ENSG00000268061, ENSG00000199815, ENSG00000281039, AC013248.1, PGP, MIR1208, SYCE2, ZNF575, RNU7-77P, FMC1, CDKL4, XPA, EXOSC4, PCOTH, TUBB, ZFP1, MIR6508, ENSG00000132204, FUS, LINC02541, HK1, ENSG00000237451, PPP1R3C,
ZNF516-AS1, ARHGEF11, EPS15L1, RNU1-1, SH3BP5L, TCFL5, PIGBOS1, CCNB1IP1, CDH22, FCGRT, VSTM2A, TIMM23, SH3GLB1, ATG2A, DHFR, ENSG00000258675, MAP2K1, SPOP, ENSG00000219608, SNHG25, SNORD50B, GACAT2, RPS6KB2, NFYC, RNU2-2,
TOP1MT, RGL1, CAMK2A, ADCY1, TBC1D15, ENSG00000277602, MLF1-DT, UBALD1, POU6F1, TVP23CP1, DTNB, ENSG00000277413, TCEAL1, CHCHD7, PISD, UPF3A, RAB35, VMA22, AC131254.2, AL445685.1, BTRC, MBOAT7, PARD6B, COG5, AC003009.1,
MPG, AP005137.2, ENSG00000235298, AC025165.5, C10orf71, JSRP1, SMIM26, RAB2B, JARID2-AS1, KLHL22, CCDC159, PRDM10, LAMC1, SLC22A4, ENSG00000216624, LOC105370103, NASP, SEL1L3, DPH5, TPP1, PDXK, HEBP2, PAXBP1, SMCO4, STX16,
CEP70, CXCL8, RAD21, TPT1, CDH26, DAAM1, ROBO2, ENSG00000236580, BTBD3-AS1, ENSG00000278708, THOC5, ASRGL1, CLPSL1, ITSN2, THBS3, MYRF, PVR, CALCOCO1, IFT74, RNVU1-14, ATL2, ZNF547, NUDT16L1, FSIP1, ENSG00000279539,
ENSG00000280607, FECH, FIS1, NDUFA12, LDAF1, BNIP3L, LNCMB1, HCG20, MON1B, C9orf43, Metazoa_SRP, RNU6-710P, MTFR1L, DSG1-AS1, AGBL3, FHL1, MAPKAPK5, RINT1, MIR378D2HG, PTGES3L-AARSD1, NUP35, PPT1, ATXN7L1, SRRM5, LINC00362,
AL356488.2, LOC124900562, LINC02723, ENSG00000253111, ZFYVE26, CCNB1, RBM7, CEP192, NCOA7, EARS2, MAFA, PDZK1, JPH1, ARID1A, PRKCE, AC008966.2, RABGAP1, RPL17-C18orf32, DHPS, ORAI3, LEO1, ZNF782, NAF1, SMARCD1, LZTS3,
AIFM1, NDUFB8, GNAS, ENSG00000171570, AC106874.1, ANKRD10, ATP6V1C2, AGK-DT, RNASEH2B, ENSG00000240429, TTC21B, AJ003147.2, KAT2B, MINCR, ENSG00000234142, FBXO15, RAB18, AC051649.1, CASP9, YJU2B, RCHY1, ENSG00000196741, CARNMT1, METAP1, AC106873.1,
SCAP, MMADHC, DYNLRB1, BRWD3, IL10RB, TRIM54, ZNF121, HDAC9, LINC01829, APIP, TBC1D25, SNRPF-DT, SLX9, LMBR1, VPS51, OSGEPL1, FAM168B, ZNG1E, CCDC171, LRATD2, CHID1, ARHGAP28, TUBE1, GIPC2, POLR2J,
ARHGDIA, NOL4, TMEM98, CNTNAP1, AC067817.2, TTC5, ENSG00000224467, ROM1, AC114488.3, STK36, FOXO3, AMIGO2, SAC3D1, ENSG00000269110, BRIP1, LRTM1, CHM, SEPTIN7P13, CLASRP, NIP7, DPY19L3, SHBG, KTN1-AS1, ENSG00000270993, THAP7,
ISOC1, AL157400.5, MMP2, ZNF771, ADCK2, CLIP4, BCL3, SRCIN1, AC111182.1, WDR3, AC009570.1, NR1D1, AC010325.2, SF3A1, HMOX2, HOMER2, AC009318.4, ERGIC1, ARL6, SIPA1L1, ADGRF3, VCL, ENSG00000283143, ZMIZ1, FAM21EP,
U2AF2, YPEL4, AC008750.5, STMP1, ATG10, SLC20A2, MIR4646, DAZAP1, TTC36-AS1, ARSK, IPO9-AS1, AC009560.1, CKS1B, MSS51, EEF1A1, AC245014.3, DPYD, CAMKK1, IBA57-DT, FBXW5, AC015795.1, GNAL, MARVELD3, CCDC163, ENSG00000242598,
BOD1, THY1, ENSG00000229473, CFAP418, PACS2, MBOAT2, NUDT2, VIPAS39, PIK3IP1, ENSG00000248121, BRD4, CCAR1, RAB7B, MIR574, SLC38A2, ZNF470-DT, MRPL36, PNMA8C, ENSG00000255432, TTC12, TMBIM4, AP1G1, AC027801.3, AC131210.1, QTMAN,
ENSG00000259132, VPS37B, UBE4A, NEK7, ENSG00000269516, PDHX, DUSP15, NKX3-1, BICD1, ZNF460, UQCR11, LOC105378482, LOC124906380, STK4-DT, ASTN2, ARL4D, IL1RAP, SUMO4, USP7-AS1, LOC124901524, GSTP1, DNAH2, PREB, ZNF17, MAMSTR,
PCNP, SLC25A3, MRPL18, WFDC6, PMPCB, KRT18P6, QKI, DNAJC6, PTPRG, C1orf105, LINC02421, TBC1D19, ENSG00000261459, SLC35A1, MMP14, MIR1587, IPO11, SLC30A7, ENSG00000280893, TAF9, BMF, NUB1, NT5C, RHOBTB1, HSPA4,
RALY, MRM1, ZNF260, C2orf68, PHF10, ENSG00000267321, MICOS10, ILF2P1, TRIM9, MYCN, RN7SL741P, RNU7-4P, ENSG00000266824, ENSG00000259339, SH3GL1, GNPTG, AC026461.3, LINC01505, AK2, AIDA, CAMKK2, SH3RF1, METTL6, MAPK8IP3, AC023034.2,
NOXO1, GLS, TLE4, PCNX4, LINC02140, METTL2B, ERMARD, SRSF2, AP5Z1, CDC25A, MAFG, TMEM132A, RPL34, INTS1, AC004803.1, DGCR8, DYRK2, CBX6, AC142472.1, BDKRB1, RAP1B, MIR297, NTPCR, CENPX, PPP2CB,
LRPPRC, IGLV1-36, LINC01426, MMP24OS, SCAND3, ENSG00000271538, EFHC1, TMED7, ERCC1, VLDLR-AS1, ZNF79, PRAC2, GFM2, RNF41, ABCE1, ENSG00000248949, ELANE, COX6B1P6, AL138760.1, SNORD55, SPECC1P2, SULT1C2, ARHGAP11A, AC064836.3, HDDC3,
CSGALNACT2, RNU6-398P, GAS1, EPB41L2, METRN, ENSG00000270316, PSMA6, TIPIN, UNC79, GNA13, IBA57, PJA1, SNRPA1, H2AC8, LINC03015, SYPL1, HSD3B7, AL133396.2, KCTD2, TTC3, ACAP2, LOC645967, TRGV1, KLHDC8A, COX6C,
UBR4, GRAMD4, LOC101929470, STAM-DT, RNVU1-2A, WDR33, METTL16, PGLS-DT, KHDC4, AC009126.1, F13A1, TMEM191B, RAD23A, GNG2, ENSG00000228262, POLR1B, RRM1, MRPL34, NUDT3, AL451064.1, RND2, SNORA13, PATL1, AP001363.2, ENSG00000206828,
KCNK1, ATP5MC1, LOC284788, HSPB2, SNORA63E, AC092295.1, NRBP2, LLGL2, TOP2A, SIK2, CDC26, ENSG00000225446, ENSG00000197536, SPRY1, SACS, C3orf38, COPS2, AC079305.1, MIR3913-2, DARS1, DHX8, EIF2AK4, LINC01960, NUP88, RPRD1A,
PHB2, VDAC2, AP005432.2, MARK4, CCDC33, TMEM231, THAP8, TMEM11, KIF4A, ALMS1, LYSMD3, H2BC21, ZNF738, H4C5, GDPD1, AKAP10, SOCS6, PCLO, SFXN1, AC013762.1, ZNF594, LOC124903852, NKAPP1, SRP19, ENSG00000281741,
NDUFA1, TXNDC5, MED4, ZNF443, ENSG00000254979, ENSG00000274922, CCDC177, AC013565.3, ADAMTS15, COA4, BAZ1A, SPOCK2, S100A10, C9orf85, ENSG00000248019, Z97205.2, ARHGAP1, PACSIN2, MIR548AL, SREK1IP1, MX1, CHD6, AFP, XRCC6, FAM151B,
CFAP58, SSBP2, DNAAF3, ANP32E, PALLD, FBXL16, RAD23B, ZNF740, LOC102724087, AFG2A, FAM184A, GKN1, SANBR, PLCE1, MICOS10-DT, AC104564.3, NDUFB1, AC074286.1, PMS2P3, ZNF236, PKN3, LYPD5, PPP1R26, LAMTOR2, SRSF4,
PNRC1, CENPM, CTBP1, SNORA7A, CHRNB1, SLC9A2, FAM43A, OTUD3, EXT1, TUBA1C, PLEKHG1, TMEM8B, ENSG00000265907, SIX1, TRBV4-2, PTK2, TMEM68, MTHFD1, CEP85, MIR2114, GOLGA8A, PLK1, ARID5A, CKAP2-DT, FOXL2NB,
ENSG00000234690, UFM1, ENSG00000225185, DST, DNAJC5, FAM20C, MORN5, IFRD1, SH3BGRL2, ANKRD37, NCOA6, RPTOR, ZSCAN9, WSB2, ENSG00000140650, PLAC8, HPDL, KLHL9, IMMP1L, ENSG00000271315, AL731577.2, CSPG4, CALD1, EMSY, TTC12-DT,
ENSG00000228265, AC093249.2, TUBG2, ENSG00000273184, CDC40, ANKRD65, UQCRC2, WDCP, NKD1, PPT2-EGFL8, SLC30A1, CCNJ, HHAT, ENSG00000224418, KAT6A, DYNC2I1, PTEN, AC012456.2, ATP13A3, AC027514.1, SF1, LOC100533631, MTCL2, LRRC8B, MTMR4,
ENSG00000279140, VWA8-AS1, RITA1, RNVU1-3, ENSG00000256128, ENSG00000231856, ZC3H7B, ANAPC1, SUZ12, LOC100506235, ENSG00000234206, PGM1, ATP8B1-AS1, CREB1, RN7SL505P, ARF6, DES, PIMREG, ENSG00000272146, ATXN7, TOB2, IDE, ZFHX4, TRAJ52, FBXO11,
RN7SL623P, FNBP4, CCT3, RNA5SP85, MAPK14, TMEM40, NOTCH1, MED25, AC009630.2, SLC25A19, CFAP54, DCAF13, AC053503.5, ZNF354A, EPB41L4A, AGFG1, POPDC1-AS1, SNRPA, RNF123, CYP1D1P, PKD2, KDM4C, TCERG1, TXLNB, THADA,
BEND6, RRP8, SEPTIN9, CFL1, SMOX, DCAF17, ENSG00000272721, ELN, RNF6, CAPRIN2, RDX, TPM3P9, VPS26C, TINF2, ENSG00000213050, TJAP1, TAX1BP3, ZNF678, DDX31, CTU1, CNEP1R1, VAV2, AC002310.4, SLCO4A1-AS1, RASA1,
OCLN, ITCH, OSBP2, CARMIL1, ENSG00000255568, TRMT10A, ENSG00000274086, PARP9, MCCC2, ENSG00000274934, PHYHD1, CFAP68, ENSG00000258074, COG2, SAP30-DT, CBR1, PJVK, CPAP, LIN37, TNC, PTS, MEMO1, TCP1, CCNG1, ENSG00000265316,
SCRIB, CEP43, FNBP1, HES1, TPRX1, MEX3C, RNF19B, ZNF507, LAMTOR5-AS1, ZFP82, SLC30A5, ENSG00000233108, EIF3B, POLR3F, SLC9B1, SNORA71D, PPP2R5C, DIPK2A, EEF1G, ENSG00000263958, DORIP1, MIR4637, LAMP1, ENSG00000230438, SAMD5,
ENSG00000258829, MCM9, CREB3L2, KRT42P, RDH11, PRSS12, LTA4H, ENSG00000231138, EFNA4, NUAK1, ENSG00000269476, ARHGAP23, SUGT1P3, LOC102723834, LLPH-DT, TMT1B, AEBP1, SMIM10L1, ZNF773, NPRL3, AC007029.1, MT-ND4L, NFKBIL1, SYNC, HSD52

Factor: HDAC3 (histone deacetylase 3)
